Organism: Homo sapiens
Source: miEAA, HMDD precursor

microRNAs (61):
hsa-let-7a-1, hsa-let-7a-2, hsa-let-7a-3, hsa-let-7e, hsa-mir-130b, hsa-mir-134, hsa-mir-142, hsa-mir-146a, hsa-mir-150, hsa-mir-184, hsa-mir-185, hsa-mir-195, hsa-mir-197, hsa-mir-198, hsa-mir-200c, hsa-mir-208b, hsa-mir-210, hsa-mir-223, hsa-mir-23a, hsa-mir-296, hsa-mir-30a, hsa-mir-30d, hsa-mir-324, hsa-mir-346, hsa-mir-365a,
hsa-mir-365b, hsa-mir-423, hsa-mir-433, hsa-mir-484, hsa-mir-486-1, hsa-mir-494, hsa-mir-500a, hsa-mir-516a-1, hsa-mir-516a-2, hsa-mir-516b-1, hsa-mir-516b-2, hsa-mir-518b, hsa-mir-518c, hsa-mir-557, hsa-mir-575, hsa-mir-583, hsa-mir-596, hsa-mir-600, hsa-mir-601, hsa-mir-602, hsa-mir-608, hsa-mir-611, hsa-mir-612, hsa-mir-615, hsa-mir-622,
hsa-mir-629, hsa-mir-637, hsa-mir-638, hsa-mir-642a, hsa-mir-654, hsa-mir-657, hsa-mir-658, hsa-mir-662, hsa-mir-663a, hsa-mir-769, hsa-mir-99a

microRNA set: Lupus Vulgaris
